# positive regulation of telomere capping

Organism: Macaca mulatta
Source: Gene Ontology annotations
Aspect: biological process
Evidence codes: IBA biological aspect of ancestor; IEA electronic annotation

Any process that activates or increases the frequency, rate or extent of telomere capping.

Genes annotated directly (5):
- NABP2 (nucleic acid binding protein 2): involved in, IEA
- TNKS2 (tankyrase 2): involved in, IEA
- ANKRD66 (ankyrin repeat domain 66): involved in, IBA
- TNKS (tankyrase): involved in, IEA; IBA
- RTEL1 (regulator of telomere elongation helicase 1): involved in, IEA

Identifier: GO:1904355
Synonyms: positive regulation of telomere end protection; up regulation of telomere capping; up regulation of telomere end protection; up-regulation of telomere capping; up-regulation of telomere end protection; upregulation of telomere capping
Parent terms: is a positive regulation of telomere maintenance; is a regulation of telomere capping
Regulates: positively regulates telomere capping
